Organism: Rattus norvegicus
Source: Gene Ontology annotations
Aspect: molecular function
Evidence codes: IEA electronic annotation; ISO sequence orthology; ISS sequence or structural similarity

Genes annotated directly (1):
- Pck1 (phosphoenolpyruvate carboxykinase 1): enables, ISS; IEA; ISO

GO term: protein serine kinase activity (using GTP as donor)
Catalysis of the reactions: GTP + L-seryl-[protein] = GDP + H+ + O-phospho-L-seryl-[protein].
Identifier: GO:0106264
Parent terms: is a protein kinase activity
